Organism: Homo sapiens
Source: miEAA, miRTarBase mature

microRNAs (2):
hsa-miR-148b-3p, hsa-miR-335-5p

microRNA set: FYB2
